Gene set: TPST2
Species: Homo sapiens
Database: Enrichr library BioPlex 2017
Set type: proteins that physically interact with the named protein or belong to its complex
Resource: http://bioplex.hms.harvard.edu/

Genes (10):
CSGALNACT2, PTCH1, SLC39A4, CHRNA3, HTR3A, SLC39A9, TCTN2, HTR3C, MRAP2, CHRND
